sick WBPhenotype:0000032
Caenorhabditis elegans, WormEnrichr library Phenotypes WormBase 2018

Set type: genes associated with a phenotype

Genes (664):
sqt-3, rpb-6, cra-1, lpd-8, clpf-1, rpn-3, copb-2, syf-3, gpc-2, ahcy-1, gpch-1, rps-12, egl-30, prp-38, rab-10, umps-1, nhr-51, sco-1, hel-1, inx-19, ppfr-4, cdc-6, cel-1, sig-7, T04G9.4,
F53A3.7, clec-1, hlh-16, snr-1, Y102A11A.3, rpn-2, tnt-2, C47E12.2, mtm-3, rps-3A, hpx-2, nhr-52, nprt-1, elo-2, fib-1, Y48B6A.13, rpa-2, ceh-32, dnsn-1, F23B12.4, subs-4, nosr-1, C48B6.2, rps-18, lgc-46,
hlh-15, col-17, lsm-1, sca-1, mrpl-40, mrps-2, ran-1, mix-1, rps-24, pod-2, tbc-17, cox-6C, rps-16, mboa-6, uaf-1, let-70, let-526, pfd-2, rps-14, mrps-9, mrpl-23, ifa-3, sbp-1, swsn-4, hrpa-1,
ZC395.4, mdt-15, rad-9, pri-2, ubc-12, jun-1, csn-1, dre-1, prp-21, cav-1, ZK1127.4, mes-6, npp-20, pal-1, F38A5.22, syp-2, teg-4, F29B9.5, ZC434.4, rgr-1, utp-14, bcf-1, F10E7.6, cyp-42A1, snpc-3.4,
ddx-17, ddx-15, tln-1, apy-1, cfim-1, bop-1, vps-28, K03B4.1, bet-1, dpy-2, stl-1, skn-1, copd-1, pek-1, sqv-5, ama-1, tkr-3, rpl-18A, F48G7.5, act-2, stip-1, lsy-6, C25H3.7, F32D8.13, rbm-42,
osr-1, col-35, egl-18, F35G12.5, C15A11.2, let-765, K08D12.3, his-32, san-1, cdt-2, kle-2, vha-5, F25E5.1, T19B10.2, rhgf-3, erfa-3, lsm-7, K04C2.2, F10E7.5, tufm-2, taf-1, clec-178, tat-4, abce-1, sluh-7,
tag-267, eat-6, smr-1, mrpl-41, F55F8.3, cpar-1, W04D2.4, mog-4, 21ur-12960, msp-77, chp-1, dgtr-1, sec-11, K09H9.7, rotr-1, kin-10, dpm-1, capg-2, leo-1, vhp-1, rps-23, T24H7.8, rps-27A, gsox-1, ppk-1,
clsp-1, snr-4, fbf-2, pign-1, nlp-17, rpl-7A, Y111B2A.12, rpl-3, imph-1, his-41, C27F2.4, sgt-1, F58B3.4, doxa-1, natc-1, nspb-1, act-5, rab-7, pha-1, ccr-4, F52C6.3, rps-11, ins-17, gbf-1, let-522,
mrpl-28, col-48, msp-50, T07A9.14, Y102A5C.6, ppcd-1, rpb-2, apm-1, lin-14, vha-1, lin-40, rpl-12, gls-1, K12B6.8, pmk-2, smn-1, let-92, rpsa-1, pfk-1.2, eif-1.A, F10G2.2, vps-11, Y48A6C.4, rbm-25, rps-8,
VM106R.1, syf-2, rpl-35A, C15C8.7, smap-1, T01C3.11, F54D12.4, trd-1, frm-10, C18E3.4, rpl-23, paa-1, let-418, ruvb-2, gut-2, cbp-1, mff-2, F57B9.3, K07B1.7, copg-1, efl-3, K12H4.5, unc-112, dpy-27, swsn-3,
ssl-1, vha-3, ceh-27, gogo-1, cars-2, laat-1, aps-1, lsy-12, cct-6, stim-1, ztf-8, klp-16, ZC247.1, evl-14, F33D11.10, ndk-1, inx-16, rbpl-1, unc-15, nstp-3, F54C9.9, Y41E3.1, rpt-3, rpl-18, cct-8,
sft-4, dis-3, T04A8.7, ZK686.3, vbh-1, mag-1, glit-1, ZK1248.11, acs-1, sly-1, wve-1, rad-23, inf-1, fipr-1, dnj-10, wbp-4, dohh-1, cbp-3, unc-50, Y38E10A.24, dpy-22, sdz-24, csn-4, cct-1, toc-1,
isw-1, skr-17, ulp-1, mat-1, let-355, Y48A6C.1, snpc-4, F53H1.4, pole-2, ceh-91, smc-4, C05C8.7, mup-4, ivph-3, fath-1, ubc-9, rsr-1, W05F2.4, rpl-15, rps-3, F53E2.2, rig-1, hsp-1, Y119D3B.21, prx-6,
ent-1, mrpl-42, rtfo-1, ham-3, rpb-7, ssp-10, W09G12.7, rpn-7, smk-1, sec-8, tmem-131, Y39B6A.3, div-1, fah-1, alg-1, ntl-3, sox-2, swsn-1, cyk-1, nspb-2, rps-15A, tads-1, lpd-6, duo-1, copb-1,
let-607, rbm-39, eas-1, C32E12.4, pgs-1, tpst-1, F10E7.9, sex-1, eftu-2, ire-1, apb-1, arf-5, ubc-1, hpo-34, dss-1, let-60, T26G10.6, lin-41, nmt-1, T22H9.1, gsp-1, rpoa-2, Y38E10A.33, lin-3, pbo-1,
uba-1, nlp-40, ztf-3, F42C5.9, nspd-5, srxa-6, egl-35, T07F8.4, sams-1, capg-1, Y105E8A.20, C37C3.2, ptr-2, ben-1, T01H3.2, mua-3, rfip-2, ehbp-1, ZK856.11, let-711, ftt-2, csc-1, lmn-1, mask-1, nex-3,
ifg-1, tlk-1, tat-5, dhcr-7, cash-1, F25H8.2, kdp-1, mcm-3AP, clh-2, trr-1, ima-3, hrg-2, par-6, dpy-28, ncbp-1, lpl-1, adm-4, ify-1, ser-3, F30A10.13, abi-1, F57B10.8, dcn-1, pat-3, ceh-86,
C09G4.4, syx-5, rps-28, rpl-23A.1, ddx-46, rpl-8, vha-11, crb-1, syx-18, F30A10.2, tif-1A, nobh-1, riok-1, F23F1.5, gpa-17, arx-7, skp-1, rbm-22, gon-14, kbp-4, F32D8.5, gldi-11, wdr-12, tag-335, mdt-10,
T12C9.7, F56F11.4, fnta-1, ceh-24, prdx-2, dnc-1, nspb-4, cki-1, T23D8.3, lin-49, ntl-2.1, Y73B3A.18, sec-10, rpl-36, F37A4.6, sucg-1, exos-8, ceh-51, gfi-2, nspb-3, hil-6, pas-6, prp-3, pygo-1, rmif-2,
F23H12.5, Y52B11A.10, rike-1, snap-1, D2096.6, cyh-1, eif-2Bbeta, usp-39, spt-5, F56D2.2, ldb-1, ykt-6, try-5, ced-10, etr-1, kbp-1, nspb-5, noah-2, bckd-1B, gei-4, gna-2, tin-10, lin-66, skr-1, Y71F9AM.8,
mec-7, egl-45, orc-2, cul-1, egl-7, rad-8, dcap-1, rpl-13, K04C2.5, cdc-37, B0250.3, ego-2, mlt-9, sec-61.A, knl-3, unc-32, T20B12.3, rps-29, dhs-3, cyc-2.1, mek-2, vab-10, myrf-1, Y57A10A.27, rde-4,
snr-3, icd-1, syd-9, ears-2, arx-3, rde-1, ant-1.3, clk-2, rog-1, snr-7, pqn-59, rpt-4, ubc-19, rbbp-5, dnj-21, cct-5, zfp-2, snap-29, dars-1, F30A10.9, pat-6, set-16, rpn-5, F27C1.4, cap-2,
vha-19, tcer-1, exos-1, cdc-48.1, cdc-48.3, uaf-2, T26E3.4, C50F4.6, tin-9.1, F13E6.2, vha-17, sec-23, C52D10.3, rps-21, sdz-28, pcf-11, mcm-2, rpt-1, let-805, lsm-6, F38A1.8, Y57E12AL.6, fahd-1, snu-13, egl-43,
emb-5, pbs-1, cyk-4, rpl-38, mtr-4, rod-1, K12H4.3, rsr-2, H41C03.1, gtnt-39, dpm-3, hrpr-1, htz-1, dsh-2, snrp-40.2, elo-5, ddx-23, Y38C1AA.7, srpa-68, hpo-18, xpo-2, pry-1, dct-18, nduf-9, stn-1,
mpk-1, F10D11.6, skr-2, lpd-2, fld-1, fbxb-41, best-24, K06B4.16, dnj-25, nuo-6, Y73B3B.5, cogc-3, gtl-1, ulp-2, mel-11, rpl-9, rsp-8, anmt-2, snr-5, mig-38, lon-1, egl-46, ZK1240.1, sld-2, E04F6.4,
rpb-12, aldo-2, rps-15, unc-59, C05C12.1, rpn-1, unc-104, pars-1, Y54E10BR.2, gsa-1, Y54E10BL.1, spl-3, crim-1, B0250.7, arp-11, src-2, chtl-1, mig-6, hrpf-2, xpd-1, sec-24.1, algn-2, F10D7.5, ruvb-1, pars-2,
lev-11, T26G10.1, mdt-19, Y95D11A.1, eelo-2, R02F2.7, gsp-2, taf-5, epc-1, npp-2, F15D3.4, eif-4A3, F55F8.2, pitr-1
